W03F9.2 (C2H2-type domain-containing protein)
Caenorhabditis elegans, GTRD 18.06

Method: at least one ChIP-seq meta-cluster of the factor in the promoter, -1000 to +100 bp from the transcription start site

Bound genes (2064):
Y82E9BR.3, toc-1, eef-1A.1, mbf-1, exoc-7, Y39G10AR.26, mdt-6, F59C12.7, svh-5, dnc-3, pig-1, srpr-1.1, chk-1, Y25C1A.8, epg-6, vps-4, vha-12, B0334.12, F10G7.9, F08B6.6, slc-25A32, tag-65, prel-3, plrg-1, atad-3,
F56C3.t1, lgg-2, emre-1, C09H10.11, mfsd-13.1, R08D7.4, rps-7, 21ur-12960, Y37E3.21, ahsa-1, hgap-2, 21ur-12798, manf-1, F19B10.1, F47B3.9, K12H4.5, 21ur-5470, F01D5.12, cup-14, com-1, dad-1, lem-2, B0495.9, ceh-38, M01F1.4,
bet-2, rpl-17, lpd-3, mir-53, smu-1, F53H4.4, gob-1, C55A6.10, Y45G12B.2, prp-4, istr-1, mrpl-15, F54C9.12, F13A7.14, ergi-3, rpl-23, H06A10.t1, W02F12.4, Y53F4B.19, E01A2.9, Y55F3BR.17, arp-11, mog-3, F38E1.6, twk-5,
pas-4, 21ur-14033, F32A11.1, F58B3.6, C37H5.15, ZK632.10, R05D7.9, ZK994.7, R53.4, Y57A10A.13, nol-10, rsp-8, ZK795.2, jtr-1, hach-1, F27C1.16, rbd-1, C27C12.4, Y57E12AL.6, F38A5.2, snr-3, eelo-2, lin-9, C10C6.8, copg-1,
lgc-52, glr-6, cdc-6, ugtp-1, 21ur-11261, metl-2, rps-28, rack-1, 21ur-11275, riok-1, R08E3.3, T21B4.t1, 21ur-12859, npp-9, W09D6.t1, mre-11, tufm-1, chmp-7, Y105E8A.2, lin-28, Y119D3B.12, jmjd-1.2, pfs-2, rps-3A, vps-20,
C24D10.4, ppgn-1, Y54E10A.6, 21ur-12033, rpl-37.1, mask-1, ZK1127.5, gmps-1, 21ur-13371, clsp-1, nmat-2, W02D9.2, F10E9.7, Y22D7AL.10, par-3, F54D5.18, snu-13, imp-1, ecps-1, dbt-1, nst-1, R04D3.t2, F32D8.13, trr-1, Y94H6A.3,
npp-18, Y110A7A.23, sld-2, Y71H2AM.3, imb-3, F48A11.4, ndub-7, F26F2.7, K07C5.3, T14F9.t1, C14A11.9, maa-1, F01D4.5, rps-3, H06I04.9, ragc-1, mir-64, ntl-2.1, C56A3.4, nsun-5, txdc-9, F57B9.1, 21ur-3824, asg-2, smg-1,
lgc-25, nduc-2, JC8.17, Y50D4A.4, K10C3.10, cel-1, vps-37, F09G2.2, F28D1.13, R151.11, gex-3, rbc-2, klp-16, taf-10, spin-4, ZK945.12, rps-15, C23G10.7, C42D8.14, misc-1, T06C12.16, smg-2, prp-8, wdr-48, orc-5,
pfd-4, W09C5.1, lig-4, Y53F4B.47, T06G6.15, F08G2.10, kat-1, R74.11, Y43F8C.22, pkd-2, R07B7.20, fust-1, W09D6.10, cwf-19L1, erfa-3, C49H3.14, grp-1, egg-5, Y74C9A.6, acin-1, 21ur-3045, Y54G2A.t3, phb-1, aly-2, F56C9.10,
sluh-7, ostf-4, F13H10.3, Y75B8A.31, LLC1.120, ZK643.2, F56A8.3, sls-2.8, rab-18, dot-1.1, T28B11.17, rpn-9, Y71G12B.30, hda-6, pcf-11, pid-3, K08F11.6, nola-3, psf-3, B0336.7, tbc-14, kel-3, wago-4, pdp-1, ima-2,
tag-280, sls-2.2, htz-1, rps-26, F53C11.5, gbf-1, F36A2.7, F42G8.16, ham-3, timm-23, dpy-30, linc-27, mans-1, F36A2.9, C17H12.32, C16A11.2, natc-1, C35B1.2, nuo-2, 21ur-1058, let-70, Y47D3A.1, ddp-1, 21ur-10927, rpb-3,
ogt-1, impt-1, sams-3, mafr-1, T28B11.18, piga-1, let-99, C27F2.9, E02D9.1, snpc-3.4, cap-2, W04C9.6, R11.t3, ipla-6, copa-1, H05C05.2, C36B1.16, C54E4.10, Y82E9BR.t1, F09E5.9, rps-29, rpl-36, Y54E10A.10, C07H6.2, K08D12.3,
mel-46, F12F6.14, cyc-2.1, ufd-3, F09E5.3, arf-6, C06A5.3, rps-10, 21ur-12279, rpl-39, C14B1.3, eel-1, natb-1, W08E12.7, rpl-38, syx-5, Y97E10AL.4, sna-3, frm-10, C08D8.3, tdpt-1, F09G2.14, fan-1, K07C10.2, Y38F2AR.16,
lin-49, clpp-1, C08H9.16, hpo-12, reps-1, ZK945.13, zfr-1, ufbp-1, sin-3, tmed-3, snr-4, Y37E3.22, sls-2.4, ribo-1, sel-5, ekl-1, C02B10.4, emc-2, F29A7.6, rad-54.L, Y24F12A.1, jhdm-1, kin-3, sdha-1, gphr-1,
algn-13, npp-13, dld-1, Y110A7A.15, F53B2.8, rte-1, cap-1, fib-1, tag-322, pycr-4, C25A1.16, F41H10.4, R06F6.12, C01G10.9, W03F8.4, K08F11.7, ndk-1, ash-2, K05C4.7, eif-3.B, F44E7.17, mir-66, epg-9, F59A7.8, ngat-1,
crn-1, rbbp-5, DL2.1, epc-1, M163.13, ant-1.1, F27C1.2, F41H10.3, cars-1, chaf-2, Y73B6BL.29, ubq-2, C39F7.5, ZK593.14, R04D3.t3, F55A11.1, W05B2.8, mrt-2, F44B9.8, ify-1, R148.3, vha-8, rpl-28, Y15E3A.13, Y57G11C.33,
dpy-23, rps-13, F25E5.1, F30H5.4, Y54G2A.70, fip-1, F36H1.13, cfim-1, zfp-3, cec-5, T04C12.18, 21ur-6245, H14A12.8, F57C2.5, nipi-3, srrt-1, rps-25, uba-2, sqd-1, Y69A2AR.39, eif-2Bbeta, mrpl-23, F59C12.t2, prp-9, mut-15,
rpl-5, F25H2.4, npp-12, Y71G12B.35, K09H11.16, R07E5.7, pmp-2, C52E4.8, daf-31, slc-36.1, cup-2, R06C1.4, T21B10.3, K06H7.7, lact-9, F10G7.10, maph-1.3, sri-5, mrpl-36, bre-5, C26C6.12, F46B6.15, tftc-1, AH9.7, Y53F4B.9,
klc-1, ccnk-1, fbxb-85, nrde-2, Y53F4B.11, rps-15A, marc-6, rpl-26, B0361.11, rpl-15, znf-598, Y82E9BR.27, pole-4, npp-7, H41C03.3, atp-1, Y57A10A.14, rab-30, dnj-13, F08G2.5, F15G9.t1, F15G9.8, dnj-22, K07C5.11, pfd-3,
ndua-1, F59C6.19, 21ur-6356, vps-25, 21ur-15257, T03F7.8, cct-5, spe-39, rplp-2.1, C26F1.13, rps-11, F28C6.11, phf-14, H09I01.2, C35E7.6, cpsf-1, unc-16, aipl-1, dph-3, spot-1, R53.9, F49C12.12, F54C9.14, tomm-20, Y53C12A.3,
rpoa-2, pnpt-1, tre-1, rps-12, Y49F6B.2, mars-1, Y46E12BL.2, knl-3, npp-19, ZK795.3, Y51H7C.7, nosr-1, nduf-11, seip-1, ppcd-1, tbc-11, dnj-14, F58A3.6, atm-1, csn-1, aps-3, cct-2, nefr-1, C24G6.12, pbrm-1,
C36E8.11, ikke-1, F32B5.9, D2024.4, ndub-8, Y67A10A.14, attf-3, lin-13, pqn-53, mir-229, sym-4, Y54G2A.45, nol-56, 21ur-5375, ZK697.16, pqn-70, eif-2Bepsilon, mir-54, T20B12.3, F44E2.7, czw-1, Y59E9AL.36, Y69H2.7, emb-5, nhr-47,
rpb-10, cic-1, F26A3.7, perm-3, rpn-2, Y71F9AL.9, C18B12.4, rer-1, spd-1, tufm-2, islo-1, Y55F3AR.2, C53B7.8, rpl-13, rps-20, snpn-1, C37H5.16, R11.t1, dpsm-1, linc-84, ZK994.t2, cyn-3, uri-1, Y61A9LA.10, F22B7.t1,
spk-1, C26F1.14, rcor-1, mif-3, trap-3, scm-1, R12C12.6, hsp-110, F26G1.1, imb-1, ccdc-47, dnj-11, Y38F2AR.14, F46C5.9, C08F8.9, nbet-1, mrck-1, ttc-5, spn-4, daf-41, rad-23, K08F4.3, asb-2, ari-1.4, eif-1.A,
spt-5, pola-1, tent-5, T23F6.3, spat-1, F46G11.t1, rpl-18A, exo-1, pbs-7, idhg-1, umps-1, his-67, ruvb-2, phb-2, W01G7.4, F55F10.1, wbp-4, gtf-2H3, pafo-1, attf-2, C14B9.10, unc-50, atp-3, 21ur-9826, ndua-8,
F13H10.11, 21ur-11151, Y75B8A.23, tag-342, dli-1, pcaf-1, C33A12.4, Y38A10A.10, znf-207, rps-14, F40A3.3, 21ur-15024, slc-30A5, moag-4, cct-1, dnsn-1, ears-2, T12G3.11, ZK484.10, jmjc-1, mtr-4, C28A5.1, 21ur-15409, F31D4.2, K08D10.13,
rgs-5, rpl-18, T19H12.2, 21ur-13014, vps-51, pqn-20, mir-56, B0412.6, C49H3.15, C53H9.3, ndx-6, D2005.4, rps-19, K03C7.11, Y48A6C.4, C24D10.6, ego-2, F31F7.5, C15C6.3, F29C4.9, F27C1.17, sop-3, such-1, F47G6.6, C05B10.19,
din-1, T28F2.2, D1005.10, Y59A8B.37, C49A9.10, famh-136, unc-85, 21ur-11431, ztf-7, ech-5, dna-2, 21ur-12313, btf-1, romo-1, rps-21, npp-8, F26E4.14, prp-19, tmem-107, rpl-4, ifet-1, mce-1, C34C12.8, alh-9, atfs-1,
npp-6, T04C12.8, mdh-2, Y69A2AR.18, B0041.8, hpo-18, phip-1, rde-8, lmtr-3, snt-2, 21ur-9650, mig-5, Y47H9C.8, zwl-1, mrps-24, gclm-1, spas-1, rps-4, cyn-1, sam-4, dus-2, rbg-3, lmd-2, fdx-2, R10E11.10,
C25A1.1, F48G7.4, M02B7.2, B0464.6, haf-6, Y48C3A.20, F31F7.6, rps-24, Y76B12C.6, Y62E10A.20, kars-1, lpd-7, epg-8, C10F3.15, 21ur-409, Y71F9AL.19, C01B10.9, cox-6A, wrm-1, nifk-1, R04F11.5, lron-10, akir-1, rpl-24, rsp-6,
mig-22, sec-61.B, ekl-5, T02E1.9, C30B5.2, mans-3, lpd-9, rpl-27A, mcd-1, rpt-2, clec-104, pqn-41, C41D11.3, EGAP1.1, K07C5.13, gss-1, mbtr-1, F53B3.8, T03F7.14, F58F12.1, 21ur-6465, spat-2, ZK512.2, lsm-6, F56B3.11,
cct-4, immt-1, F17E5.2, angl-1, lin-7, act-2, F25H9.7, Y53C12B.1, T19B4.8, arrd-19, wapl-1, prp-21, C29F7.t3, R03G8.4, let-630, Y55F3BR.9, rbm-3.2, Y17G7B.18, xnd-1, pas-3, C56G7.4, xbp-1, Y49E10.21, vnut-1, Y23H5A.9,
pqn-59, B0457.2, akt-2, vtip-1, Y71G12A.4, Y49F6B.8, mogs-1, acl-6, ubr-4, mrpl-1, Y66D12A.16, ntl-11, ehs-1, aip-1, T07A9.12, cyn-4, nfx-1, emb-4, pole-1, evl-14, ipla-3, lep-2, ppm-1.G, txbp-3, figl-1,
R12C12.13, anmt-1, rpl-21, 21ur-5629, arv-1, mix-1, abcf-2, F25G6.9, algn-6, 21ur-12952, R10D12.13, C50F4.4, pifk-1B, hpr-9, rbm-5, F42A10.5, cyc-1, 21ur-5791, 21ur-8209, coq-1, rec-8, trmt-10A, tcer-1, C05C10.3, rom-5,
prpf-4, tmed-10, scav-3, C34C12.2, mdt-18, san-1, tag-353, F54E7.11, mdf-2, ldp-1, W08E3.4, F29A7.3, daf-18, K11H12.12, cdk-7, F01G4.6, smgl-2, rict-1, Y43B11AR.7, gskl-2, C08E8.12, set-21, zipt-11, gfm-1, lsy-13,
Y82E9BR.30, mir-4934, 21ur-1867, vha-17, eif-3.C, sco-1, 21ur-12756, F28H6.t2, sec-3, arx-2, col-71, ekl-7, scpl-3, farl-11, H06A10.3, Y71G12B.13, pdi-6, eif-3.G, mrps-31, T27A8.8, flap-1, tag-340, Y47D3A.14, cts-1, F54F2.13,
C36A4.4, F54C9.16, chch-3, C55A6.1, egrh-2, ubc-6, T21B4.19, T13F2.6, F58G1.2, pir-2, dhfr-1, C09H10.13, mrps-16, C17H12.35, hst-2, mlk-1, mrpl-12, ddx-17, 21ur-11631, rpl-19, fbxl-2, F44E7.4, trpp-10, rpt-3, usp-3,
cogc-2, lin-23, nhr-256, C33A12.3, 21ur-14318, tsn-1, hyls-1, icd-1, mrpl-45, F02H6.t1, hsp-6, pms-2, ZK970.10, K01G5.10, emb-1, Y24D9A.10, inf-1, Y71H2AM.20, K04G2.15, F08G12.3, rbm-25, fkb-2, symk-1, W09D6.5, F39H11.1,
wdr-23, B0412.7, fli-1, K10B2.4, Y53G8AR.6, T22C1.12, mtcu-2, smg-8, nep-26, W03F9.1, Y39B6A.42, ddx-15, T21B4.18, athp-1, smu-2, rab-5, K09H11.9, 21ur-13256, mrpl-17, elof-1, col-63, mrpl-55, F55A11.13, snu-66, 21ur-14023,
spd-5, chin-1, rpl-41.2, 21ur-10581, sma-2, nspc-17, sar-1, drr-2, mrps-18B, fars-3, tbc-20, rnf-1, C42D8.t1, ZK512.4, T26A8.6, vig-1, ins-39, K07C10.6, T06D8.17, R186.3, lsm-1, T28B11.1, Y17D7C.3, F32D8.5, pcn-1,
Y67D2.2, csc-1, algn-14, taf-4, dnj-10, M163.12, rpl-32, cmt-1, ZK792.10, Y119C1A.1, npp-3, pdhk-2, tag-72, ZC328.5, ints-1, mtss-1, cox-4, C37A2.8, C16A3.15, trm-2A, ipla-2, tbg-1, B0041.9, mex-5, Y39B6A.43,
21ur-11384, 21ur-12120, Y75B12B.1, F13D12.5, dnbp-1, Y39B6A.5, hsb-1, M88.10, hsp-60, R10E4.1, eef-1G, F55A11.11, eif-2Balpha, C06B3.6, C16C10.4, mrps-28, abtm-1, cars-2, apb-1, ska-3, ints-5, C06B3.7, Y71A12B.30, apg-1, K04G7.1,
mccc-1, rde-2, sti-1, unc-40, F37C4.5, gcn-1, hsp-1, rpl-29, pri-2, rsl-24D1, F02D10.11, sqv-3, hcp-6, ZC477.3, H09I01.4, mir-65, gpi-1, T04C10.7, 21ur-8015, snr-1, qars-1, vha-14, lin-66, F27D4.7, C34B7.1,
dcn-1, B0035.3, tsp-12, 21ur-14724, cku-80, rps-27A, K11H12.13, C06A1.9, B0261.7, rpn-6.1, rpac-19, F22D3.4, ndua-7, hcp-4, M02F4.t1, imb-2, rsp-5, eef-2, gei-14, D1005.4, rpr-1, fbxb-58, aakb-2, M7.15, B0432.10,
ints-6, ucr-2.1, cogc-3, capg-2, F09A5.11, serp-1.1, T26G10.1, pus-1, ccdc-12, W04D2.7, Y17G9B.5, nhr-142, supr-1, mog-1, 21ur-6651, rpn-1, coh-4, 21ur-10291, wrb-1, F39B2.14, lhgd-1, R13A5.16, Y39G8B.12, pro-1, frg-1,
vps-2, T06E8.6, tiar-2, gei-6, Y106G6H.16, sod-2, cpf-2, Y43D4A.t2, rpl-3, F44E2.8, T27E9.2, nse-4, mppa-1, hxk-3, gldi-1, K07H8.14, C52E4.14, golg-4, cert-1, slc-25A42, lin-54, F55H12.7, F59A2.5, madf-11, C30C11.14,
F02C12.3, set-16, hrpa-1, mir-354, ucr-1, cpt-2, gst-43, pdtf-1, F13C5.2, mcm-2, cest-5.1, Y41E3.1, chp-1, F56F3.10, F19C6.11, mcm-7, ctf-4, K02E2.11, eas-1, Y49E10.16, K07C5.2, let-504, F46G11.11, C24D10.47, Y37E11AM.2,
efl-1, cpg-1, eif-4A3, bath-36, ced-9, C11D2.4, tfg-1, mppb-1, scc-2, ubc-7, Y87G2A.1, mrpl-49, rpl-12, cct-6, npp-15, F28H6.8, C47G2.3, Y39A1A.22, ZK970.11, C09D4.1, Y37B11A.3, spd-2, Y41C4A.9, rpl-35, tif-1A,
rpl-31, tasp-1, ugt-20, grld-1, F19F10.11, C42C1.12, 21ur-12807, W09D6.t2, W04D2.4, ufc-1, srh-89, T07F10.3, eif-2gamma, F26A1.1, K11H12.8, gid-1, Y4C6B.t2, krr-1, Y73F8A.t1, F19C6.2, eif-3.I, rbm-3.1, F32H2.10, cnk-1, sms-2,
snrp-40.1, micu-3, rsp-2, Y54G11A.17, rpl-6, D2096.14, klp-19, emr-1, Y24D9A.9, bath-42, mec-6, Y32B12B.2, Y48C3A.25, T06G6.13, C18B12.9, kbp-4, rod-1, F59E12.14, erfa-1, daf-10, iscu-1, Y48G8AL.18, gex-4, F22D3.7, piit-1,
ttm-5, rps-5, prom-1, C18C4.17, act-1, F15D3.t1, B0250.19, rps-23, vha-1, snr-2, F22B7.16, rae-1, F32D8.14, hpr-17, dhhc-7, atx-2, ile-2, C18A3.12, hxk-2, rbg-2, T19C3.11, ssb-1, iff-2, tim-1, pabp-2,
zfp-1, 21ur-11678, C16C10.13, D2021.5, K07D4.2, 21ur-8660, sax-1, him-17, rbm-42, T04A8.8, clu-1, nra-2, Y39G8B.1, Y75B12B.16, ZK593.13, fkb-1, F20D12.12, tin-9.1, usp28, C53H9.2, F16G10.6, bir-2, ima-1, hex-3, tag-281,
sgo-1, T08B2.13, nhr-184, mics-1, Y37E3.27, C39F7.7, tiar-1, T18D3.t1, R11H6.5, ints-9, rnf-121, K01A12.t4, ubl-5, wdr-5.3, trm-1, haps-1, pfd-6, aars-2, rpn-12, E02H1.1, vps-72, sre-1, T14F9.13, F22B3.16, mmad-1,
F02D10.t2, Y111B2A.12, daf-22, mdt-9, mir-55, R31.7, R12E2.18, F25H8.2, 21ur-10649, K01G5.11, cdk-9, DL2.2, Y54G11A.7, F44E2.9, T04C12.24, rpl-35A, F35F10.1, spig-18, atg-9, sup-35, F54C9.17, R186.8, 21ur-3995, nhr-49, gtsf-1,
F10E9.4, F54B11.5, Y71G12B.10, nxt-1, hlh-30, F12F6.13, smn-1, 21ur-13616, Y53G8AR.8, aka-1, ufd-2, R03G5.6, cpf-1, Y71H2AM.11, cyn-7, nxf-1, isp-1, tag-96, eef-1B.1, T22D1.19, glit-1, mes-2, M02E1.1, rpb-11, rha-1,
cpz-1, R05H5.3, C56A3.5, top-2, gon-4, wdr-46, tipn-1, pgk-1, egl-30, exos-4.1, sur-2, C08F8.13, dcaf-1, col-185, tba-2, pbs-1, copz-1, cyk-4, capg-1, him-19, uggt-1, VC5.2, R03E1.5, utp-20, lgg-3,
21ur-8870, K01A12.t5, cpn-3, pid-5, intk-1, strm-1, R01B10.7, zyg-1, ska-1, orc-1, F54H12.9, rde-4, 21ur-12748, rpl-10L, W05H9.4, nuo-1, Y94H6A.5, F40F8.1, hat-1, dkc-1, T23H4.t1, gda-1, rps-17, smo-1, cox-5A,
rfc-4, rps-2, mex-1, rom-4, hpo-29, F44E7.9, lin-46, F08F3.8, ints-2, nhl-2, set-2, mog-4, sftb-1, xpb-1, F25D7.9, F25F2.1, F41D9.t3, F25D7.11, Y41D4B.4, smy-2, K05C4.2, jmjd-4, C49H3.3, tag-124, swp-1,
sop-2, etfb-1, golg-5, uncp-18, linc-92, syp-5, pqn-39, mir-353, gad-1, Y65B4BR.10, ubxn-6, F46G11.19, ran-1, spcs-2, rpn-11, Y52B11A.3, atp-5, mcrs-1, Y47H9C.14, H06I04.8, aex-5, 21ur-13468, mbk-1, rde-3, rab-1,
mpdu-1, malt-1, 21ur-2072, F47G4.9, nhr-68, snx-1, ppm-1.A, ubxn-2, dcs-1, dcap-2, unc-108, rab-39, spgt-1, taf-11.3, ran-4, W02H5.2, Y47G6A.3, F25B4.4, ints-4, atg-16.1, eif-6, vps-32.1, rab-7, F56F3.11, rpl-22,
T06D8.11, immp-1, hst-1, K10B3.5, mrpl-28, C01G10.10, fipr-17, Y41E3.459, rpl-23A.2, C56C10.15, hsr-9, tsfm-1, fbxa-90, 21ur-14797, hecw-1, his-24, gpap-1, npr-23, tag-325, hmg-4, F25D1.11, Y71A12B.31, F46H5.2, cdk-12, agt-2,
M163.19, Y116A8C.9, nstp-8, nuaf-1, pph-4.1, C56C10.14, 21ur-13331, tcab-1, zip-4, Y43F8B.2, grk-1, pbs-2, snb-1, Y34D9A.3, hmg-6, F02D10.12, R03E1.t1, dpy-26, R04F11.2, C16A3.11, K10D2.5, cogc-4, set-26, F14F7.6, F08G2.4,
F29G9.10, cdkr-3, F13H8.2, 21ur-13979, pcmd-1, simr-1, rga-1, Y15E3A.8, fau-1, aco-2, rps-8, rps-6, hcp-1, Y41D4A.4, phaf-1, hrde-1, F13H10.8, rnp-2, F56G4.6, K01A12.t2, isy-1, linc-78, cox-6C, dagl-2, csb-1,
lem-4, ced-5, F59C6.18, fubl-2, ccz-1, Y41E3.8, T10B5.3, F26E4.16, W02H5.17, F55A11.10, rheb-1, B0393.12, Y38A10A.7, F37F2.4, pde-12, vha-15, F54D8.7, klp-10, mys-1, hrpf-2, F10E9.5, fbxc-23, thum-1, D1007.22, C40H1.11,
spe-48, tra-4, Y48A6B.3, copd-1, ubc-12, ciao-1, M28.13, thoc-7, Y71H2AM.6, F02H6.72, spcs-3, rpl-9, F46G11.t2, C24G6.10, 21ur-14312, linc-60, lin-35, rib-2, tin-9.2, F56C11.3, wshc-2, K04D7.17, F10D7.5, rpt-6, dhs-25,
Y106G6E.7, ZK829.7, B0393.10, B0464.9, hsp-16.41, F17C11.15, nol-58, larp-1, F47G6.t1, E01B7.2, C04C11.8, elmd-1, nex-1, ZK643.9, W04D2.14, cdc-73, ssup-72, T06D8.9, mff-2, rsp-7, catp-6, C15H11.11, cept-2, wve-1, 21ur-2298,
rfc-2, nduv-3, Y45F3A.1, W02H5.11, T04D3.t4, mir-5549, xpa-1, rad-54.L2, cids-2, dnj-28, R11.t2, F44E7.13, WBGene00016041, rpl-37A, mcm-4, urm-1, F20H11.4, sac-2, ZK632.11, pifk-1A, mpz-5, W04C9.2, ZK512.8, eif-3.D, C31H5.4,
Y55F3BR.1, col-38, T24B8.7, klp-18, mrpl-47, atp-4, patr-1, rpl-14, 21ur-4109, trap-2, snx-13, F29B9.11, slrp-1, tmem-39, nkcc-1, T09F3.4, T28B11.14, Y87G2A.18, mif-4, F35D11.4, rpsa-1, mrps-7, C47E8.4, idhb-1, mrpl-35,
rpl-36A, tpp-2, pdr-1, dnj-16, npp-1, mrpl-9, pqn-27, F39G3.3, D2021.6, K09A11.t1, T14B4.3, Y57E12AL.1, ehbp-1, M106.6, spr-2, C17H12.2, C50E3.5, Y97E10AR.1, dnj-9, ndab-2, fbxc-44, usp-39, abcf-3, pfd-1, linc-118,
T07F8.4, math-33, glel-1, H14E04.2, fbxc-19, sec-24.1, F26F4.14, C01G12.12, lelo-4, Y75B12B.11, Y38A10A.8, ubc-9, R03E9.7, sls-2.1, ubc-19, sdhd-1, pix-1, F54D10.5, C37H5.5, nmad-1, C18A11.13, fcd-2, snr-6, C54C6.9, C18D11.3,
rpl-11.2, Y50D4C.5, aps-1, imp-2, Y111B2A.34, psf-1, dhs-11, cmtr-1, hsp-90, F01D5.14, ent-6, tag-267, rsp-1, nasp-2, mdt-19, WBGene00021803, F13H10.10, Y39A1A.21, rbr-2, garr-1, 21ur-7304, 21ur-5535, WBGene00195249, W03C9.9, cosa-1,
Y105C5B.19, F27D4.4, C18A11.1, srh-16, C05D11.13, R53.11, rgs-1, Y57G11C.3, smr-1, F54E12.2, ran-5, erh-1, 21ur-12380, C09G1.2, edc-4, bop-1, Y41D4A.6, ubxn-1, fkb-6, 21ur-3160, hrpf-1, F54D5.22, gld-3, F55F8.3, wee-1.3,
T14G11.1, R151.12, eef-1B.2, npp-14, F02E9.5, Y48G8AL.17, ZK637.14, C24H12.4, aars-1, K08F4.14, ppk-3, C08D8.6, F21D5.7, his-37, Y75B12B.12, rbm-39, coa-5, ZK484.9, lin-53, K04F10.3, W04C9.4, T21E3.2, rop-1, atp-2, usp-4,
K03H1.19, cdk-5, rps-9, mrpl-40, puf-12, vha-9, ddx-19, rpn-3, F14F7.t1, har-1, cav-2, dpm-3, dnj-19, Y39G10AR.30, rde-10, fbxa-3, set-4, snx-3, sas-5, ekl-4, lias-1, T23H2.3, W03C9.5, tgn-38, ZK643.5,
hlh-11, swsn-6, C18A3.14, C01G10.7, F22F7.7, use-1, C32D5.11, atg-18, 21ur-13751, nap-1, eif-3.H, eef-1A.2, tos-1, C29E4.13, mrps-17, hpo-9, T08B2.t1, F15G9.t2, pash-1, his-68, ints-11, coa-3, Y23H5B.7, usp-14, rbm-28,
T19B4.9, Y57A10A.38, Y77E11A.7, 21ur-12468, crt-1, polh-1, cox-6B, xpo-3, eif-2beta, mrg-1, C16D9.11, rnh-2, vps-60, ttc-7, gldi-8, F44E7.5, prp-18, atf-6, dhhc-4, popl-1, rme-4, F13G3.10, rpl-7A, M03C11.3, C17C3.22,
cox-14, F35A5.8, tbb-1, cyb-1, perm-1, Y39B6A.37, ire-1, F17H10.1, C46C2.12, rpl-10a, par-2, hmgs-1, C26F1.3, lec-12, eelo-1, 21ur-865, ugt-64, wip-1, rsp-3, T24B8.12, timm-17B.1, R03E1.t2, mir-253, ugt-12, C05B10.15,
cgh-1, nonu-1, pqbp-1.2, pinn-1, gtbp-1, enpl-1, sec-61.G, rsa-2, nstp-10, zipt-9, scpr-1, baf-1, thoc-3, egli-1, zip-2, wwp-1, prp-40, praf-3, metl-1, mrps-21, calf-1, pbs-3, F37F2.2, thoc-5, W06H8.5,
F54E7.10, T14G8.3, hrpu-1, B0250.15, F57A10.2, suco-1, epn-1, ZC506.1, ani-1, K01A12.9, cul-4, eif-3.J, Y41E3.7, Y39G10AR.24, C17G10.14, tag-266, mlcd-1, adss-1, C47D12.2, alx-1, srpa-68, M02F4.t2, akap-17A, cct-8, wht-3,
rft-2, pkhm-2, C29F7.2, pas-7, vbh-1, F28H6.t3, unc-59, rpl-8, dvc-1, linc-2, bli-6, F54D5.9, ZK484.6, mir-5595, nrde-4, T04C10.8, bag-1, 21ur-6072, haf-3, grwd-1, larp-5, F57B10.17, rbmx-2, R12E2.13, nos-3,
pqn-87, D1007.20, adbp-2, rsr-1, mev-1, hrpu-2, kgb-1, F18G5.6, F08G2.13, mdt-22, ZK973.8, ubh-4, tsr-2, B0524.6, sec-23, rpb-12, 21ur-138, phm-2, rnp-6, Y111B2A.25, F59C6.15, cdc-48.1, rga-3, nucl-1, car-1,
arid-1, ndus-8, cox-5B, pch-2, ZK265.11, sna-2, 21ur-13318, C27C12.1, emc-6, T07D4.5, F25H2.15, C34E10.10, cbp-1, Y48G1A.2, fars-1, C50B6.3, Y53G8AM.8, fum-1, Y23H5B.10, nurf-1, F54D11.4, agl-1, glrx-10, knl-2, mir-4932,
W02C12.4, alg-5, abhd-12, Y71F9AM.7, ucr-2.2, unc-69, mut-7, swsn-3, syf-2, crh-1, sep-1, M163.15, prmt-1, epg-7
